Organism: Rattus norvegicus
Source: Gene Ontology annotations
Aspect: biological process
Evidence codes: IEA electronic annotation; ISO sequence orthology

Genes annotated directly (1):
- Alkbh1 (alkB homolog 1, histone H2A dioxygenase): involved in, IEA; ISO

GO term: regulation of translational initiation by tRNA modification
A process in which translation initiation is regulated by post-translation modifications of a tRNA molecule.
Identifier: GO:1990983
Parent terms: is a tRNA modification; is a regulation of translational initiation
